Gene list: EBF1 human tf ARCHS4 coexpression
Species: Homo sapiens
Database: Enrichr library ARCHS4 TFs Coexp
Set type: genes whose expression correlates most with the named gene across public RNA-seq samples
Resource: http://amp.pharm.mssm.edu/archs4

Genes (299):
CACNA2D1, KATNAL1, TUBB2B, CCDC88A, GALNTL6, FNDC5, ELAVL2, CHRNA7, GREM2, FOXS1, DPYSL4, KCNE2, AUTS2, POU2F2, EBF2, XKR4, CNTN2, AKAP9, P2RX3, RP11-673D15.7, LSM11, LRRC55, KLHL35, GNG3, PTPRG,
TMEFF2, RNF113B, IRX2, ZRSR2, JPT1, TPTE2P5, MRFAP1L1, POU4F2, RP11-503N18.5, ZNF821, PGM2L1, SCN1A, DAAM1, CALM2, SCN3B, STMN2, PLXDC1, DACH2, FZD3, SSTR2, CSRNP3, CCDC102B, KLHL29, GDAP1L1, SYT3,
NSD3, PCLO, TUBB3, C11orf91, OR7E29P, EFL1P1, DTD1, H3-3A, KLHL24, TAS2R64P, TFAP2B, LRCH2, ATCAY, GPM6A, SANBR, HIGD1B, NIBAN3, GRM1, PPFIA2, CCDC197, PPP2R2D, GPR180, APOLD1, MRPS21P8, DRAXIN,
CCDC82, RADIL, KIAA1549, ST8SIA2, RP11-281J9.1, HERC4, TMEM163, FOXP2, GPC2, RP11-722G7.1, SENP7, FGF7, CNTNAP5, GNG2, TTC3, ENO2, CRABP1, NELL2, RUFY2, NRN1, CCT4P2, NHLH2, POU6F2, NDUFA5P3, SBK1,
RP11-115C21.4, ARID1B, CADM1, CNTFR, METTL21AP1, POGLUT2P1, CCDC184, KLC1, CFAP206, STMN1, RP11-631M6.2, RP11-201O14.1, TRIM67, LRRC49, NREP, SLC17A6, KCNE4, KALRN, SLITRK1, FGD4, ELAVL4, TRPC7, CDIN1, VPREB3, UBE2E2,
ZNF605, NAV1, RP11-1046B16.1, TIGD7, ARHGEF7, SETBP1, TPTE2P1, LHX9, ZKSCAN1, MYT1, MAP3K13, TRIM36, RNF150, EGFL6, NOVA1, FAM117B, DENND6B, PABPC5, MEIS3, STOX2, HSDL1, NEFL, DGKE, GSTA4, ZC3H13,
PDZD7, ING4, CBLB, MAP1B, ROBO1, NAV3, SPAG9, RALYL, EBF3, NCAM1, GSK3B, IGFBPL1, RP11-697H9.5, AC004980.8, CCNI, PCDH9, USP47, PHF21B, ANK3, TENM1, ZNF37BP, DDAH2, SOX4, ZNF300, SPATS2,
CCDC3, MLLT11, ARK2C, C1orf146, KRT18P23, TIA1, INA, TMEM169, TUBB2A, SRGAP3, PTPRO, MINDY3, GAP43, SRRM3, RP11-407P18.1, TUBB8P8, RAD54L2, SGIP1, ZNF891, USP32P3, MMP16, CDK14, PTBP2, ELAVL3, GREB1L,
SERINC4, TIGD1, DPYSL2, RAB30, GPX6, ST18, ADGRL3, FNBP1L, AC107081.1, STMN4, AP3B2, POU4F1, MTND5P26, MAB21L2, RNPC3, BICD1, SCN3A, DPYSL5, CEP290, RBFOX2, YPEL1, ABCA9, EFR3B, NARF, ONECUT2,
HS3ST5, C12orf76, NKAIN1, FTO, KIDINS220, PBX3, RBP1, VAMP4, POU3F2, HECW1, ATAT1, TCEAL7, RP3-403A15.5, DNER, INSM1, RP11-521C10.1, C14orf132, NFASC, OR7E22P, RGMB, PSD2, BASP1, LNPK, CRMP1, KHDRBS3,
PBX1, NKAIN3, KIF5C, CD200, SOBP, LRRN3, YLPM1, MAP2, DCC, ZC3H6, KLHL1, ZNF774, C1orf105, RP11-454P7.1, CHRNB4, RTN1, STARD9, ANKS1B, KMT2E, RP11-60E8.4, RP11-83M16.4, GS1-393G12.13, AC008686.1, IGHV5-78, USP49,
GOLGA2P10, ZC2HC1A, TAGLN3, PLCL1, AGAP1, NSG2, ZNF608, LASP1NB, ZNF557, NHLH1, DACH1, UCHL1, TUBA1A, MAP6, SLC1A6, TAC1, MSANTD3-TMEFF1, PCBP4, RPS6KL1, MATCAP1, COL9A1, ZFHX4, OR7E59P, CEP170
